Organism: Homo sapiens
Source: miEAA, NPInter mature

microRNAs (21):
- hsa-miR-1271-3p
- hsa-miR-155-3p
- hsa-miR-15b-5p
- hsa-miR-16-1-3p
- hsa-miR-195-3p
- hsa-miR-218-1-3p
- hsa-miR-219a-5p
- hsa-miR-27b-3p
- hsa-miR-300
- hsa-miR-3184-3p
- hsa-miR-328-3p
- hsa-miR-335-3p
- hsa-miR-342-3p
- hsa-miR-381-3p
- hsa-miR-422a
- hsa-miR-423-5p
- hsa-miR-424-5p
- hsa-miR-4458
- hsa-miR-4782-5p
- hsa-miR-497-3p
- hsa-miR-96-5p

microRNA set: CTD-2516F10.2
